Organism: Homo sapiens
Source: Harmonizome dataset HMDB Metabolites of Enzymes
Set type: metabolite
Association: protein-metabolite associations by manual literature curation
Measurement: association by literature curation

Genes (39):
B3GNT5 PIGO PIGV PLEKHA8P1 GPAA1 CD1C PIGT PIGS PIGX PIGK LBP PIGW PIGY GBGT1 PIGH CD1D GLTP GLTPD2 PIGL PIGF GM2A PIGU PIGC PLEKHA8 GBA2
PIGG PIGM PIGA CD1E PIGP NPC2 PIGB CPTP PIGN B3GALT5 CD1A PIGZ CD1B PIGQ

Set: Ganglioside GD1a (d18:0/22:1(13Z))
Link: http://www.hmdb.ca/metabolites/HMDB11785
